GO term: regulation of presynapse organization
Species: Canis lupus familiaris
Database: Gene Ontology annotations
Description: Any process that modulates the physical form of a presynapse.
Identifier: GO:0099174
Synonyms: regulation of presynapse organisation; regulation of presynapse structure
Parent terms: is a regulation of synapse organization
Regulates: regulates presynapse organization
Child terms with annotated genes: regulation of presynapse assembly (15); regulation of terminal button organization (1)
Aspect: biological process
Evidence codes: IEA electronic annotation

Genes annotated directly (1):
- CACNA2D3 (calcium voltage-gated channel auxiliary subunit alpha2delta 3): involved in, IEA

Further genes annotated to more specific terms (16):
LRRC4B, EIF4G1, IL1RAP, GPC4, FZD1, NTNG2, IL1RAPL1, CBLN1, LRFN5, LRFN4, SNCA, MDGA1, WNT3A, VPS35, LRRTM3, IL1RAPL2
